GO term: proteasome localization
Species: Macaca mulatta
Database: Gene Ontology annotations
Description: Any process in which the proteasome is transported to, or maintained in, a specific location.
Identifier: GO:0031144
Synonyms: establishment and maintenance of proteasome localization; proteasome localisation
Parent terms: is a protein-containing complex localization
Aspect: biological process
Evidence codes: IEA electronic annotation

Genes annotated directly (1):
- IPO9 (importin 9): involved in, IEA
